sdhd
Homo sapiens, Harmonizome dataset GeneRIF Biological Term Annotations

succinate dehydrogenase complex, subunit D, integral membrane protein. This gene encodes a member of complex II of the respiratory chain, which is responsible for the oxidation of succinate. The encoded protein is one of two integral membrane proteins anchoring the complex to the matrix side of the mitochondrial inner membrane. Mutations in this gene are associated with the formation of tumors, including hereditary paraganglioma. Transmission of disease occurs almost exclusively through the paternal allele, suggesting that this locus may be maternally imprinted. There are pseudogenes for this gene on chromosomes 1, 2, 3, 7, and 18. Alternative splicing results in multiple transcript variants. [provided by RefSeq, Feb 2013] (NCBI Entrez Gene Database, 6392)

Set type: biological term
Association: gene-biological term associations from literature-supported statements describing functions of genes
Measurement: association by literature curation

Genes (9):
- RET (ret proto-oncogene)
- SDHA (succinate dehydrogenase complex flavoprotein subunit A)
- SDHAF2 (succinate dehydrogenase complex assembly factor 2)
- SDHD (succinate dehydrogenase complex subunit D)
- SDHB (succinate dehydrogenase complex iron sulfur subunit B)
- SDHAF1 (succinate dehydrogenase complex assembly factor 1)
- SDHC (succinate dehydrogenase complex subunit C)
- MMP12 (matrix metallopeptidase 12)
- VHL (von Hippel-Lindau tumor suppressor)
